TYMS (Homo sapiens): relations recorded in curated interaction databases

TYMS interacts with ADSL (BioGRID) [PMID 22939629]; AHCYL1 (BioGRID) [PMID 22939629]; ARHGEF35 (IntAct/BioGRID) [PMID 28514442]; ATIC (BioGRID) [PMID 22939629]; ATP6V1C1 (BioGRID) [PMID 22939629]; ATP6V1E1 (BioGRID) [PMID 22939629]; BFAR (BioGRID) [PMID 32614325]; CDC42 (BioGRID) [PMID 31478661]; CFTR (IntAct) [PMID 36012204]; CHD8 (IntAct) [PMID 19255092]; CST1 (BioGRID) [PMID 36369321]; DCK (BioGRID) [PMID 22863883]; DET1 (BioGRID) [PMID 37689310]; DUT (BioGRID) [PMID 26344197]; EFHD2 (BioGRID) [PMID 33961781]; EIF5A (BioGRID) [PMID 22863883]; GOT1 (BioGRID) [PMID 22863883]; HNF4A (BIND) [PMID 14988562]; IGBP1 (BioGRID) [PMID 22939629]; ITGA4 (BioGRID) [PMID 22623428]; KRAS (IntAct/BioGRID) [PMID 30194290]; LIMS1 (IntAct/BioGRID) [PMID 26186194, 28514442, 33961781]; LMNA (BioGRID) [PMID 32344865]; MAPK14 (BioGRID) [PMID 22863883]; MAPT (IntAct) [PMID 35063084].
TYMS interacts with MARCHF3 (BioGRID) [PMID 32614325]; MARCHF4 (BioGRID) [PMID 32614325]; MARCHF6 (BioGRID) [PMID 32614325]; MDP1 (BioGRID) [PMID 28675297]; MOB3C (BioGRID) [PMID 37536630]; NAPG (BioGRID) [PMID 33961781]; NR2C2 (BioGRID) [PMID 30463901]; NRAS (IntAct/BioGRID) [PMID 30194290]; PABPC1 (BioGRID) [PMID 29395067]; PDCD6 (BioGRID) [PMID 26344197]; PFDN1 (BioGRID) [PMID 33961781]; PFDN2 (BioGRID) [PMID 33961781]; PGAM1 (BioGRID) [PMID 22939629]; PHB1 (BioGRID) [PMID 27025967]; PHGDH (BioGRID) [PMID 26344197]; PKIG (IntAct/BioGRID) [PMID 28514442, 33961781]; PLS3 (BioGRID) [PMID 22863883]; POC1B (IntAct/BioGRID) [PMID 26638075]; POC5 (IntAct/BioGRID) [PMID 26638075]; PPAT (BioGRID) [PMID 26344197]; PPP4R1L (BioGRID) [PMID 33961781]; PRKN (BioGRID) [PMID 35256949]; PROSER2 (IntAct/BioGRID) [PMID 28514442]; PSD4 (BioGRID) [PMID 33961781]; PSMA5 (BioGRID) [PMID 22939629].
TYMS interacts with RBM47 (BioGRID) [PMID 29395067]; REXO2 (BioGRID) [PMID 26344197]; RNF5 (BioGRID) [PMID 32614325]; RPGRIP1L (IntAct/BioGRID) [PMID 26638075]; RPN2 (BioGRID) [PMID 36168628]; RTN1 (IntAct/BioGRID) [PMID 28514442]; SAE1 (BioGRID) [PMID 26344197]; SBDS (BioGRID) [PMID 22863883]; SH3GL2 (IntAct/BioGRID) [PMID 21900206]; STMN1 (BioGRID) [PMID 26344197]; TANC2 (BioGRID) [PMID 33961781]; TIPARP (BioGRID) [PMID 35439318]; TNIK (IntAct) [PMID 17353931]; TPMT (BioGRID) [PMID 35831314]; TRIM67 (BioGRID) [PMID 36215168]; TXN (BioGRID) [PMID 26344197]; TXNDC17 (BioGRID) [PMID 22939629]; UBE2A (BioGRID) [PMID 22939629]; UBE2B (BioGRID) [PMID 22939629]; UBE2C (BioGRID) [PMID 22939629]; UBE2E1 (BioGRID) [PMID 35831314]; UBE2K (BioGRID) [PMID 22939629]; UBE2M (BioGRID) [PMID 22939629]; UBQLN4 (BioGRID) [PMID 22939629]; UBXN7 (BioGRID) [PMID 22939629].
TYMS interacts with UFC1 (BioGRID) [PMID 22939629]; UNK (BioGRID) [PMID 22939629]; UPF2 (BioGRID) [PMID 15231747]; VCAM1 (IntAct/BioGRID) [PMID 19738201, 22623428]; VPS4B (BioGRID) [PMID 22939629]; WDR1 (BioGRID) [PMID 22939629]; WDR45B (BioGRID) [PMID 22939629]; ZFYVE19 (BioGRID) [PMID 22939629]; ZFYVE21 (BioGRID) [PMID 22939629]; ZNRD2 (BioGRID) [PMID 22939629]; ZRANB2 (BioGRID) [PMID 22939629].